Organism: Homo sapiens
Source: Harmonizome dataset Phosphosite Textmining Biological Term Annotations
Set type: biological term
Association: protein-biological term associations by occurrence of biological term in abstracts of publications describing phosphosite on protein
Measurement: association by text-mining

Genes (121):
TBCB, PLK4, RPS6, CENPA, HDAC5, CHEK2, CKAP2, RPS6KB1, PAK1, NEK2, BORA, NEDD1, GIT1, OCLN, AKT1, CDK11B, CCNA2, GLI1, INCENP, PIN1, PPP1R12A, DCLRE1C, MAP9, PPP1CC, NINL,
LIMK1, PLK1, WWC1, NDE1, MAPK14, ADD1, RPTOR, MYL12B, CDC25C, GORASP1, MPLKIP, AURKB, CLIP1, PCNT, TP53, MYBBP1A, TUBGCP6, MCM2, CDK1, PPP1R2, CDC25A, TACC3, CPAP, CTNNB1, CC2D1A,
LATS2, YBX1, BRCA1, ANAPC1, CETN2, NPM1, HSF1, PRKD1, WWTR1, CEP55, PRKAA1, NEK9, AXIN1, BCL2L1, H3C1, TUBG1, CCNB1, PTK2, PRKD3, STK38, KIF2C, KIF11, CDK2, DNM2, CAMK2B,
DCTN1, MTOR, SPAG5, CROCC, KIF23, CSNK1D, DISC1, ESPL1, PRKCE, NDEL1, BIRC5, FBXW7, PRC1, CDC25B, LIMK2, ODF2, FBXW5, TSC1, CHEK1, MAK, ATF2, TTK, NBN, STK3, PPP1CA,
CNTROB, ELAVL1, KIZ, LATS1, PRKDC, FANCA, ARPC1B, HSPA9, RAF1, EIF4EBP1, H3-3B, FAF1, MAP2K6, SGO1, H2AX, CEP250, CDC20, MBD3, AURKA, CCDC124, XPO1

Gene set: centrosome
A structure comprised of a core structure (in most organisms, a pair of centrioles) and peripheral material from which a microtubule-based structure, such as a spindle apparatus, is organized. Centrosomes occur close to the nucleus during interphase in many eukaryotic cells, though in animal cells it changes continually during the cell-division cycle. (Gene Ontology, GO_0005813)
